Organism: Homo sapiens
Source: miEAA, miRTarBase mature

microRNAs (11):
hsa-miR-4743-3p hsa-miR-335-5p hsa-miR-3686 hsa-miR-4732-5p hsa-miR-513c-3p hsa-miR-20b-3p hsa-miR-3606-3p hsa-miR-3137 hsa-miR-6832-5p hsa-miR-513a-3p hsa-miR-4652-3p

microRNA set: TNC
